Organism: Homo sapiens
Source: MSigDB 2026.2.Hs, Human Phenotype Ontology

Members (12):
F8 CNTNAP2 MARS2 LMBRD1 AMOTL1 SPARC NFIA RNF168 PET100 FRYL ADA2 BORCS8

Gene set: HP_INTRAVENTRICULAR_HEMORRHAGE
Intraventricular hemorrhage. Bleeding into the ventricles of the brain. [https://orcid.org/0000-0002-0003-6754]
Exact source: HP:0030746
